# GOBP_ENDOSOMAL_TRANSPORT

Organism: Homo sapiens
Source: MSigDB 2026.2.Hs, GO biological process

endosomal transport

Members (326):
BLOC1S2, POPDC1, RCSD1, PHETA2, SNX16, HTT, AP3D1, SH3TC2, WASHC2C, CHMP1B, SPAG9, ANXA8L1, STAM, WASHC3, RAB5C, ITSN2, DENND2A, PIKFYVE, RAB6D, PRKN, WDR81, TINAGL1, SORL1, AKAP5, TSG101,
ANKRD27, WASHC2A, CCDC22, DMXL2, ARHGAP44, CHMP5, TOM1, MYO1D, DNAJC13, ALS2, CORO1C, VPS35L, VPS4A, COMMD6, COMMD5, ANKRD50, RAB6B, STX6, GRIPAP1, REPS2, WASHC4, DPY30, CHMP1A, UBAP1, INPP5F,
RAB5B, VPS50, ARL4C, VPS26A, CRACR2A, HOOK2, RAB41, VPS25, TRARG1, ABCA1, CHMP7, RAB35, STX5, ZDHHC2, REPS1, RABGEF1, VPS26C, VPS26B, LRRK2, TRAPPC9, PLA2G3, COMMD3, DYNC1LI1, CHMP4A, SCRIB,
ENTR1, PTPN23, LAPTM4B, EIPR1, ARL1, TMEM50B, MYO5B, ACAP2, RUFY1, VPS35, EHD2, LEPROTL1, ERC1, UBE2O, HOOK3, MVB12B, MAPK1, RAB4B, SORT1, GRIP1, VPS51, VPS11, NF2, VTI1A, GGA3,
SNX3, EEA1, LEPROT, SQSTM1, WDR91, F8A2, KIF16B, DOP1B, RHOBTB3, STX16, SNX30, DENND1B, BAIAP3, GGA1, CMTM6, AP5B1, DOP1A, ATP6AP1, COMMD4, SNX1, VPS54, ANKFY1, BECN1, RAB11FIP4, CDC50A,
RAB5A, WASH3P, SNX6, SLC66A2, COMMD7, TRAPPC2L, GBF1, MTMR2, ATG14, RAB11A, MON2, SEC16A, RAB13, HEATR5A, MAPK3, SEC23A, SNX2, TMEM50A, RAB11FIP3, RAB6C, MSN, RAB12, LAMTOR1, GCC2, EHD1,
SRC, F8A3, RAB11B, WASHC5, MAGEL2, GOSR1, VPS53, LMTK2, VPS52, TRAPPC2, VPS4B, RAB22A, DMXL1, RUFY4, DCTN1, TBC1D10C, USP7, COMMD10, CHMP3, EMP2, TBC1D14, SNX7, EHD4, CHMP4BP1, SGSM3,
FHIP1B, STAM2, BLOC1S1, RAB29, CCDC93, BLOC1S6, VPS36, TBC1D10B, ARL8B, PIK3C3, WASHC1, MICALL1, VCP, MICALL2, TBC1D17, PREPL, BTBD8, SNX32, RAB14, PLA2G4E, TRAPPC2B, RAB9B, WIPF3, F8A1, HOOK1,
ZFYVE16, BLTP1, RAB21, DENND5A, EVI5, RAB10, EHBP1L1, RILP, LRRC7, RNF126, SNX4, SNAPIN, VPS13B, LYST, VPS16, RAB31, VPS37A, STX8, ARFRP1, SGSM2, MAP2K1, TRIM27, EHD3, TRAPPC10, BET1L,
SNX18, CHMP4B, ALMS1, VTI1B, UBXN6, TBC1D5, ANXA8, SNX33, AP5S1, VPS37C, VTA1, BLTP3B, SNX17, RAB7B, ALDH7A1, RAB9A, CHMP2B, SNAP23, TMCC1, HGS, SNX5, TMEM87B, RBSN, CHMP6, PDCD6IP,
COMMD2, COMMD8, DENND1A, DCLK1, DENND10, RGP1, MTMR4, PHETA1, VPS28, TMEM87A, CLN5, NSG1, ARHGAP8, ZFYVE9, ARF6, TMF1, CLTC, EPS15L1, STX12, VPS37D, EPS15, RIC1, RDX, ATP9A, NDRG4,
MVB12A, ACTN2, SNX12, RAB6A, DENND1C, VPS37B, ARFIP1, RASSF9, PICALM, CDC50B, COMMD9, AP5Z1, SNX27, WIPI1, TBC1D23, ALS2CL, VPS29, EHBP1, ARHGAP1, VPS39, COMMD1, HEATR5B, MAP2K2, RAB8B, VAMP3,
DAB2, SNX31, SNF8, RAB7A, EZR, VAMP4, SNX9, GRIP2, WASH6P, AP1G1, CLEC16A, ARL8A, AP5M1, AKTIP, STX10, ITSN1, RAB8A, TBC1D10A, RAB17, AGAP2, CLTCL1, CHMP2A, YKT6, PIK3R4, SNX8,
CHMP4C

Exact source: GO:0016197
